Organism: Danio rerio
Source: FishEnrichr library GO Biological Process GeneRIF Predicted zscore
Set type: genes predicted for the term from their co-expression with genes already linked to it

Genes (87):
- aurka (aurora kinase A)
- cep72 (centrosomal protein 72)
- caprin2 (caprin family member 2)
- six3b (SIX homeobox 3b)
- gja10b (gap junction protein alpha 10 b)
- top2a (DNA topoisomerase II alpha)
- tnpo2a (transportin 2a)
- micall2a (mical-like 2a)
- six7 (SIX homeobox 7)
- crb1 (crumbs cell polarity complex component 1)
- slc25a25a (solute carrier family 25 member 25a)
- pde6c (phosphodiesterase 6C, cGMP-specific, cone, alpha prime)
- plk1 (polo-like kinase 1 (Drosophila))
- micall2b (mical-like 2b)
- fscn2b (fascin actin-bundling protein 2, retinal b)
- inhbb (inhibin subunit beta B)
- ndrg1b (N-myc downstream regulated 1b)
- gjd2b (gap junction protein delta 2b)
- cdc14aa (cell division cycle 14Aa)
- hmmr (hyaluronan mediated motility receptor)
- gatd3l (glutamine amidotransferase class 1 domain containing 3, like)
- asz1 (ankyrin repeat, SAM and basic leucine zipper domain containing 1)
- piwil2 (piwi-like RNA-mediated gene silencing 2)
- guca1ab.1 (guanylate cyclase activator 1Ab.1)
- pdha1b (pyruvate dehydrogenase E1 subunit alpha 1b)
- slc16a3b (solute carrier family 16 member 3b)
- vsx1 (visual system homeobox 1 homolog, chx10-like)
- hs3st3l (heparan sulfate (glucosamine) 3-O-sulfotransferase 3-like)
- cdkl1 (cyclin dependent kinase like 1 (CDC2 related kinase))
- gnb5b (G protein subunit beta 5b)
- ahi1 (Abelson helper integration site 1)
- camk1gb (calcium/calmodulin dependent protein kinase IGb)
- brca2 (BRCA2 DNA repair associated)
- aldh1a2 (aldehyde dehydrogenase 1 family, member A2)
- slc2a10 (solute carrier family 2 member 10)
- elavl2 (ELAV like RNA binding protein 2)
- aspm (assembly factor for spindle microtubules)
- lmo7b (LIM domain 7b)
- opn4.1 (opsin 4.1)
- ift54 (intraflagellar transport 54)
- uhrf1 (ubiquitin-like with PHD and ring finger domains 1)
- cfap53 (cilia and flagella associated protein 53)
- rhol (rhodopsin, like)
- drc4 (dynein regulatory complex subunit 4)
- sema6d (semaphorin 6D)
- anln (anillin, actin binding protein)
- nme2a (NME/NM23 nucleoside diphosphate kinase 2a)
- ddx4 (DEAD-box helicase 4)
- irag2 (inositol 1,4,5-triphosphate receptor associated 2)
- sass6 (SAS-6 centriolar assembly protein)
- foxj1a (forkhead box J1a)
- elovl4b (ELOVL fatty acid elongase 4b)
- stk36 (serine/threonine kinase 36 (fused homolog, Drosophila))
- thrb (thyroid hormone receptor beta)
- pax6b (paired box 6b)
- ruvbl2 (RuvB-like AAA ATPase 2)
- buc (bucky ball)
- sox19b (SRY-box transcription factor 19b)
- dmrt1 (doublesex and mab-3 related transcription factor 1)
- unc119a1 (unc-119 lipid binding chaperone a1)
- racgap1 (Rac GTPase activating protein 1)
- pak4 (p21 protein (Cdc42/Rac)-activated kinase 4)
- ncapd2 (non-SMC condensin I complex, subunit D2)
- jmjd6 (jumonji domain containing 6, arginine demethylase and lysine hydroxylase)
- prnpa (prion protein a (Kanno blood group))
- nrl (neural retina leucine zipper)
- opn1lw1 (opsin 1 (cone pigments), long-wave-sensitive, 1)
- esco2 (establishment of sister chromatid cohesion N-acetyltransferase 2)
- gsdf (gonadal somatic cell derived factor)
- bbs1 (Bardet-Biedl syndrome 1)
- ahctf1 (AT-hook containing transcription factor 1)
- mylipa (myosin regulatory light chain interacting protein a)
- cdh1 (cadherin 1, type 1, E-cadherin (epithelial))
- daw1 (dynein assembly factor with WD repeats 1)
- rbp3 (retinol binding protein 3)
- dtl (denticleless E3 ubiquitin protein ligase adapter)
- rho (rhodopsin)
- inab (internexin neuronal intermediate filament protein, alpha b)
- chd8 (chromodomain helicase DNA binding protein 8)
- chrna6 (cholinergic receptor, nicotinic, alpha 6)
- slc6a9 (solute carrier family 6 member 9)
- sycp1 (synaptonemal complex protein 1)
- cep290 (centrosomal protein 290)
- ift56 (intraflagellar transport 56)
- nusap1 (nucleolar and spindle associated protein 1)
- itgb8 (integrin subunit beta 8)
- kif11 (kinesin family member 11)

Set: photoreceptor cell differentiation (GO:0046530)
